# CUL1 human tf ARCHS4 coexpression

Organism: Homo sapiens
Source: Enrichr library ARCHS4 TFs Coexp
Set type: genes whose expression correlates most with the named gene across public RNA-seq samples
Resource: http://amp.pharm.mssm.edu/archs4

Genes (299):
EIF3C, GRSF1, RCE1, CCNB1, ARHGEF5, ATIC, LYPLA1, RCC1, UBAP2L, MCM2, AHCTF1, ECPAS, TMPO, PI4K2B, WDR43, CCT4, EIF3J, RBBP7, PA2G4, SUPT16H, PRKDC, WAPL, MRPL37, RBM15B, COPS4,
UBE3C, ORC1, SSRP1, PGAM1, NPM1, MALT1, TIMELESS, CNBP, PPP1CC, BABAM2, CDCA7L, SART3, SF3B3, NSD1, TRIP12, MCM4, NSUN2, CDC20, SAE1, RAD23B, AIFM1, PES1, CTC-535M15.1, GRHPR, MRPL3,
NAT10, KIF2C, HEATR9, IPO5, NOC2L, PIP5K1A, KDM1A, RAN, UBQLN1, IPO7, GAPDHP31, BATF3, UNG, DKC1, ABCE1, TRBV18, EIF3B, VDAC1, CBX3, NOP14, MCM7, MYBBP1A, TSR1, NPM1P45, NRDC,
CPSF7, CDV3, CCL20, SAFB, LDHB, HNRNPC, NUCLEOLIN, EIF4H, CKAP5, CTPS1, SF3A1, FMC1-LUC7L2, EIF3A, LMNB2, EIF4G1, DHX30, MCM6, HEATR1, WDR5, XPO5, AKAP1, GTF3C1, TIMCC, HSPD1, HNRNPA1,
RP11-330M2.4, LMNB1, JPT2, SNX6, EPRS1, NUP188, TRIM28, CDYL, ATXN1, GPR174, DESI2, SYNCRIP, EEF1A1, SRPK1, TRBV14, FEN1, GART, NCAPG2, PDCD11, CDC6, FANCI, MSH6, HNRNPK, HNRNPF, IARS1,
SMC1A, PSME3, KIF20A, XRCC6, GEMIN5, FEM1B, YBX1, RUVBL1, TFDP1, HNRNPM, DDX21, ZNF664, STK26, NUDC, LTV1, PRPF40A, DARS2, NONO, ILF3, CSDE1, CCDC117, TEAD4, XPOT, RECQL, DEPDC1,
NCAPG, VARS1, ATP5F1B, ETF1, PUS7, CDCA5, API5, PSMD2, MT1DP, TCF19, CCT8, TFB2M, EXO1, SPAG5, CEBPZ, ABCF2, RP5-1099C19.2, IARS2, ST7L, TAF4B, PDIA4, KIFC1, NEMP1, GCN1, TNPO3,
RRP1B, CCT2, KPNB1, NPM3, CDKN2AIP, SMS, EIF5A, GLE1, LARP4, PPP1R8, PPIL1, CDCA2, CCT7, XPO1, UBA2, CCT6A, CAPRIN1, PRPS1, AURKA, VCP, PPM1G, CHAF1A, CHD4, G3BP1, SAMSN1,
PTGES3, ILF2, KIF4A, DLAT, MTOR, BUB1B, SRSF1, PABPC4, CDC25A, HNRNPA2B1, PARP1, KIF11, LRPPRC, RCC2, RP11-271C24.3, SMARCC1, OR7E162P, TCEA1, PSMD3, NAA50, BIRC3, FARSA, NUP205, NECAB3, NOC3L,
CARM1, MSH2, CNOT1, ANAPC1, XRCC5, ZMYM4, USO1, SND1, KPNA4, LTA, GTPBP4, TARS1, PTBP1, LARS2, PSMC2, CSE1L, MTHFD2, HNRNPU, IPO4, DHX9, TNPO1, TTF2, FTSJ3, RP11-73M18.2, STIP1,
DLGAP5, LAS1L, ZBTB39, NUP153, NCAPD2, NOLC1, CIP2A, NT5CP1, HSP90AB1, RBM12, GSPT1, SMC4, ZFP91, PRKD3, DNMBP, SERBP1, PCNA, BUB1, RPL4, HNRNPR, STARD7, PAICS, CTNNAL1, TPX2, NUDCD1,
CCDC47, CCT3, BZW1, MYBL2, HNRNPAB, USP14, PYGO2, CKAP2, GAPDH, LSM14A, GDI2, HSPA9, URB2, XRN2, NUDT21, MCMBP, AATF, CCT5, CBL, GNL3, MCM3, RANBP2, GGH, PSMD14
